GO term: succinate dehydrogenase (quinone) activity
Species: Dictyostelium discoideum
Database: Gene Ontology annotations
Description: Catalysis of the reaction: a quinone + succinate = a quinol + fumarate.
Identifier: GO:0008177
Parent terms: is a succinate dehydrogenase activity; is a oxidoreductase activity, acting on the CH-CH group of donors, quinone or related compound as acceptor
Aspect: molecular function
Evidence codes: IEA electronic annotation; IMP mutant phenotype; ISS sequence or structural similarity

Genes annotated directly (3):
- sdhB (complex II, iron-sulfur protein subunit): enables, IEA
- sdhA (complex II, flavoprotein subunit): enables, IMP PMID:35563430; IEA; ISS
- sdhC (complex II, cytochrome b560 subunit): contributes to, IMP PMID:35563430
